# GO0033629 negative regulation of cell adhesion mediated by integrin

Organism: Homo sapiens
Source: miEAA, miRWalk GO mature

microRNAs (20):
hsa-miR-1-3p, hsa-miR-124-3p, hsa-miR-128-3p, hsa-miR-130b-3p, hsa-miR-138-5p, hsa-miR-143-3p, hsa-miR-145-5p, hsa-miR-148b-3p, hsa-miR-16-5p, hsa-miR-181a-5p, hsa-miR-182-5p, hsa-miR-203a-3p, hsa-miR-204-5p, hsa-miR-301a-3p, hsa-miR-30c-5p, hsa-miR-545-3p, hsa-miR-630, hsa-miR-9-5p, hsa-miR-93-5p, hsa-miR-99a-5p
